Disease: primary hyperoxaluria type 3
Species: Rattus norvegicus
Database: Rat Genome Database disease ontology annotations
Description: A primary hyperoxaluria characterized by recurring calcium oxalate stones that has material basis in homozygous or compound heterozygous mutation in the HOGA1 gene on chromosome 10q24.2.
Identifier: DOID:0111672
Synonyms: HOGA1-RELATED CONDITION; HP3; PH III; primary hyperoxaluria type III
Parent terms: is a primary hyperoxaluria
Evidence codes: ISO sequence orthology

Genes annotated directly (1):
- Hoga1 (4-hydroxy-2-oxoglutarate aldolase 1): ISO from OMIM; ISO from ClinVar PMID:16199547
